Organism: Xenopus tropicalis
Source: Gene Ontology annotations
Aspect: cellular component
Evidence codes: IBA biological aspect of ancestor; IEA electronic annotation

Genes annotated directly (2):
- eif3a: part of, IBA
- eif3e: part of, IEA; IBA

GO term: eukaryotic translation initiation factor 3 complex, eIF3e
An eukaryotic translation initiation factor 3 complex that contains the PCI-domain protein eIF3e.
Identifier: GO:0071540
Synonyms: eIF3e-containing eukaryotic translation initiation factor 3 complex
Parent terms: is a eukaryotic translation initiation factor 3 complex
